Set: endocrine gland
Species: Homo sapiens
Database: Harmonizome dataset TISSUES Experimental Tissue Protein Expression Evidence Scores
Description: Any of various glands producing hormonal secretions that pass directly into the bloodstream. The endocrine glands include the thyroid, parathyroids, anterior and posterior pituitary, pancreas, adrenals, pineal, and gonads. (BRENDA Tissue and Enzyme Source Ontology, BTO_0001488)
Set type: tissue
Association: protein-tissue associations by integrating evidence from experimental studies
Measurement: association by data aggregation

Genes (1645):
CIBAR1, DDI1, EEF1A1, ZNF592, MDGA1, NRIP1, HSPG2, SPTBN4, SPTBN2, HP, ELOA3BP, CCDC198, COL12A1, GPI, MACF1, NHERF4, NCF1, ALB, NFE2L1, ELOA3P, AHNAK, GCG, AHNAK2, CFD, ABCE1,
VMP1, ERGIC1, CALM2, CALM3, CALM1, DMRTB1, MSMB, MYDGF, CHMP5, LPCAT3, TAGLN, SEC61A1, NPC2, DAG1, KDM1A, BTG1, GGA1, PSMB1, SELENOF, DENND2B, STS, HOXB13, RPL12, IFT88, MTCH2,
MTCH1, DRC7, SMPD4, ENO1, MCL1, ODC1, FBXO15, PLA2G6, GHITM, MAP1B, MAP1S, RPL18A, EPB41L2, WNT2, PCNA, PCNP, ILF3, ILF2, PPT1, G3BP1, DYNC1I2, LAMB2, ADSS2, SAMD4A, SAMD4B,
JPT2, CDC42EP4, ABI1, NUCKS1, XRCC5, XRCC6, ELAC2, BHMT, FTL, LHPP, REG1A, REG1B, SERPINB6, KLHDC2, KLHDC3, HLA-B, MMS19, ZNF410, ACTN1, ACTN4, EZR, RAB6A, GDI2, GDI1, SERF2,
PDXK, IQCN, KLHL10, AZIN1, LGMN, ADIPOR1, KCTD19, TUBA1C, TUBA1B, TUBA1A, POMT1, NPLOC4, ORM1, ALDH3A1, EDC3, EXOSC10, MOB4, CALR, CALU, DHX29, NUP62, NFYC, PAH, DCN, PPP6C,
INTS11, RFPL4A, CALCOCO2, CD24, CTRB1, ISYNA1, SMARCC1, SLC38A2, YBX1, YBX3, YBX2, NCOA4, IDI1, UBA52, HNRNPA3, HNRNPA1, HSPD1, TPI1, CTSA, CTSB, UBA1, GLUL, GNS, NT5C1B, PNLIP,
IP6K2, ACOT13, RPGRIP1, NACA, USP10, USP11, UBAC2, SUPT5H, FXR1, RHBDD2, CHCHD2, RPL7A, NUDC, STRAP, SIGLEC14, KIFC3, CNBP, YWHAQ, YWHAB, YWHAE, DOCK9, ACSBG2, RPSA2, PPIF, PPIA,
NAA50, RRM2, RRM1, CPA1, SRSF11, SRSF10, DCTN2, DCTN1, DCTN4, RPS4Y1, ITGB1, RAN, FGG, FGA, FGB, CEL, HNRNPR, HNRNPL, SNRNP200, PRR30, YY1AP1, HLA-DQA1, XBP1, C2orf42, RELA,
KLK2, KLK3, FDFT1, SST, TEX10, GLO1, CARHSP1, TTC12, TP53I11, COL1A2, WAPL, WBP2, WBP1, COL6A2, MORF4, PCM1, DDX24, BAP1, SHARPIN, ZCCHC17, CHKB, MAPK1IP1L, DST, CAPZA1, TRPC4AP,
RPL37A, AP2B1, SH3GLB2, CHERP, FOS, KRT6A, AEBP1, LTA4H, MROH7, SOD1, VWA1, ISLR, NUP155, SERPINA3, SERPINA4, SERPINA5, COX6C, BUB1, BUB3, NUPR1, NASP, CLDND1, RIC8A, PHF8, PHF7,
RPS26, RPS27, RPS24, RPS25, RPS23, RPS20, RPS21, RPS28, RPS29, CHMP1A, PREB, TMBIM6, TMBIM1, GLG1, ODF2, KIAA2013, TMSB4X, CDKN3, WDR6, WDR1, IRGC, PEBP1, CBX3, ERCC3, PFKP,
PFKM, PFKL, SSR1, SSR2, SSR3, APOC2, HM13, PGK2, PGK1, OXA1L, CHURC1, CKAP2, CKAP5, PCMT1, OS9, DNAAF8, ARG1, TMED4, TMED2, HNRNPU, HNRNPK, FASN, HNRNPC, HNRNPF, SPATA6,
SPATA4, H4C3, GTF3C5, CD99L2, GART, GARS1, EWSR1, SERINC1, SERINC3, PINK1, OTUB1, DCAF6, DCAF5, HPX, OAZ2, OAZ3, OAZ1, EEF1G, EEF1D, RPL8, RPL9, RPL6, RPL4, RPL5, RPL3,
SCD, TMEM69, ITM2C, RPL7, PRM1, PRM2, PDXDC1, MIEF1, IGHG1, WDR46, WDR48, C5orf24, MKRN1, MKRN2, PBK, ITM2B, PCYT2, PHGDH, PTGES3, MTREX, DNAJC19, NUP214, TPGS2, NUP210, KIAA0319L,
ECH1, CYP2A6, RNFT1, DGCR2, MTFR1, HSPA1A, LAPTM4A, LAPTM4B, ESYT1, GPBP1, MAT2A, RACK1, FHL1, FTH1, TNXB, TNXA, BSCL2, UBQLN1, HSD17B12, FLNA, PRKCSH, PSMD8, PSMD1, PSMD3, PSMD2,
COPS7B, DKK3, YEATS2, TUBB, HDAC6, PI4KAP2, HDHD5, CTNNA1, GP2, RSL1D1, PTTG1IP, UBE2L3, PLAT, ZC3H14, DHX9, NUP98, GRINA, NUP93, B2M, PSAP, LRPAP1, CNTF, SYPL1, RFX4, APP,
RFX2, IGFBP7, IGFBP5, TXNIP, CLIC4, CLIC1, AP2A2, BRDT, BRD8, BRD2, SUPT20H, ANKLE2, SRRM2, ARHGAP28, MFGE8, OGDH, SEMG1, SEMG2, DAZL, H3-3B, H3-3A, CSNK1A1, RAP1B, LDLR, TFG,
LRRC41, ATP6V0A1, ATP5F1A, MATN2, LMNA, FOXH1, KRT8, SPTBN1, REC8, PHC2, H2AZ1, H2AJ, POLDIP3, YTHDF2, GLB1, UBE2D3, SAP130, APOE, APOB, APOH, VCF1, PREPL, MBOAT2, MBOAT7, CDCA7L,
MORC2, LGALS3BP, NEK4, AURKC, ACADVL, SKAP2, MRPS27, ZHX3, FBXL5, DES, ACE, ATP5F1B, CLPS, CLPB, NHERF1, KRT19, KRT18, NBPF1, TM9SF4, TM9SF2, ARIH2, CMTM2, CMTM3, GNG2, FUS,
SERPIND1, IGHV1-69, HSF1, KPNA6, KPNA2, PPP2R1B, ZMYND12, ZMYND10, PBXIP1, BOLL, PEDS1, TAF7, HDLBP, KARS1, CELA2B, PRNP, TMEM59, ACLY, LSS, EIF4E2, ACTR1A, CREM, AIDA, TMSB10, QSOX1,
TRIM28, GNPAT, BAG6, BAG5, ATXN10, TMPO, NAP1L1, NAP1L4, CANX, ABHD2, USO1, PTPA, PTGDS, ARPC4, ANKRD36, PRAME, BCKDK, EXOSC3, SKP1, SUN1, USP22, MAEA, MAEL, AHCY, TIMP2,
DDX4, DDX5, DDX1, HLA-C, IPO4, IPO5, FADS1, FADS2, PLOD1, RAD21, CEP70, TSN, SMG9, SF1, DDX39A, ACTB, STARD10, NOP56, MMP2, USP34, SHMT2, UBAP2L, SUPT7L, JUN, WARS1,
CTNND1, PIN1, NPAS2, MAN2B1, FSTL1, DPY19L2P2, UBB, UBC, NBR1, CASC3, TMX4, DAZAP2, TNFRSF10B, NUP88, OGA, PKM, LAMP2, ASAH1, NONO, PARP1, EIF3C, EIF3D, BNIP3L, PPY, PTBP1,
TICAM2, ARL6IP5, ARL6IP1, MYCBPAP, SEC31A, ANKRD7, LONP1, SQLE, GRAP2, NDUFAF3, PRKAR1A, TKT, NDFIP1, LY6G5B, C4BPA, BTF3, AGBL5, PSMA2, AKAP8L, PSMA4, AGPAT5, EIF3CL, UBR4, CCNY, CCNI,
NCKAP1, UAP1, PIAS4, SDHA, SDHD, SMG7, CAPZB, HMGB1, GEMIN4, TGM2, TGM4, EIF3I, EIF3L, EIF3M, EIF3B, EIF3E, EIF3F, DNAJB1, DNAJB6, SAE1, PPP1R3E, RBM8A, TMSB15A, ANXA2, ANXA6,
MEST, M6PR, PMS2, NXF1, NXF3, PGM1, RPL35A, VPS35, PXN, TARDBP, RIOK3, AHSG, PFN1, HYOU1, GATC, CALD1, SYMPK, SERPINC1, ACSM2B, PPP6R2, FLNB, NPEPPS, RAB7A, HNRNPH1, HNRNPUL1,
PAIP2, DCAF12, UROD, KLHL21, EI24, PRCC, SPIN1, LPP, GLE1, JAM3, GALNT2, COPB1, COPB2, GLB1L, SNX17, SMTN, TMEM87A, NEFL, SPINT2, MMADHC, EEF1B2, LCA5L, PLS3, HACL1, APOA1,
XPO1, SESN1, SPARC, CIRBP, TBL2, DBI, AFP, RUSF1, PRDX6, PRDX3, PRDX2, PRDX1, ZC2HC1C, DEF8, SORD, CSNK2B, ALDH1A1, ALDH1A2, RBP4, GPRC5B, RHOC, RHOA, HIGD1A, POLR1B, SPDEF,
CTTN, EIF2S3, DHRS2, HRG, ENG, SET, SUGP2, SUGP1, CTRB2, TMED10, FARSB, LCK, PITRM1, RNASE1, CCDC86, ACRBP, TOMM20, TOP2B, TOP2A, RPL37, NUMA1, RPL31, CNDP2, EMC1, BSDC1,
EXOC5, CENPT, NET1, DHX30, HACD3, PHB1, KANSL3, RBM39, RFPL3S, SPAG6, P4HB, SPAG5, STEAP2, TDO2, GABARAP, HARBI1, SPON2, ITIH1, ITIH2, RNF38, INTS7, INTS6, TPP1, MYL6, MYL9,
MYLK, YME1L1, GORASP2, SURF4, STK31, DNAAF3, CLEC16A, ASNS, MAP2K2, SCAP, ATP5MC2, PSMF1, CSNK2A1, LDHC, KDM5B, IFT122, PRPS1, ATP2A2, GRN, RETREG1, RETREG2, ATP1A1, ATG4B, HMG20A, MLF1,
API5, VCL, VCP, TUBG1, CLCN7, DNAJA1, RNF138, MYO1C, ZFAND6, ZFAND5, ZFAND4, ZFAND3, CHD4, CAP1, TTC3, POLRMT, ZFP36L1, ADH5, ADH4, CORO7, BCAT1, HSP90B1, PPP1R7, PPP1R2, CMTR1,
HLA-DRB1, DDX23, DDX20, STOML2, GNAS, PTCD3, AGFG2, SLC44A2, C1S, TPX2, RNF4, ACTR3, CBY2, GDE1, HIPK1, NAPA, LARP1, TMEM123, EIF1, SINHCAF, ZNF692, COPZ1, RUVBL2, RPS3A, DRG1,
TCP11, KIF2C, KIF2B, KIF22, TFRC, INSIG1, PLK1, MAGED1, MAGED2, TRIM41, NRDC, DDOST, F2, HMGN2, HMGN1, EFTUD2, A1BG, CPSF3, DBF4, NISCH, MDM2, CRP, CSNK1D, G6PD, SERPINF1,
VPS26A, SREBF1, WSB1, GANAB, ZWILCH, RAB2A, ACTL7A, ETNK2, SFMBT1, STRADA, SHISA5, TMEM214, TMEM219, TPM3, TPM2, TPM1, FBXW5, CCT6A, CCT6B, CANT1, KAT7, GAPDH, SLC3A2, MS4A14, FSCN3,
FSCN1, VARS1, RDH11, MBTPS1, EIF4G2, EIF4G1, TACC2, ADRM1, RPL38, RPL39, RPL34, RPL35, RPL32, RPL30, ATF4, PLPP3, PLPP1, SDF4, SAMM50, GFPT1, SLC2A14, RPL23A, BSG, GSG1, SARS1,
HERPUD1, TRA2B, TSC22D1, AMD1, IARS1, FGFR1, COXFA4, NDUFA5, EIF5, EIF6, NT5C2, MEA1, C16orf82, CSE1L, MARCKSL1, UNC45A, FHL5, SLC39A1, PRMT2IP, RBM6, RBM5, RBM4, RBMX, FBLN2, FBLN1,
VRK3, HSPH1, PLEKHB2, WASF1, WASF2, YWHAZ, ADAD1, FLII, POC5, SHCBP1L, WLS, CCT8, CCT2, CCT3, CCT7, CCT4, CCT5, STAG3, UBE2V2, CTNNB1, WNK1, RPL27A, PGAM1, HMGA1, ADH1A,
MLEC, SLC30A8, RAF1, RPL13A, LRPPRC, STAU1, CDC42, LARS1, RPLP2, RPLP1, RPLP0, KTN1, APOA2, SLC16A1, HIF1A, DDR1, LRCH4, TMEM266, PEX19, FASTKD4, DCUN1D1, HBA1, HADHB, HADHA, AP1M1,
TKTL1, TKTL2, AFAP1, LUC7L2, MATR3, ATG13, MCM7, MCM6, MCM5, MCM4, MCM2, SQSTM1, CABS1, SLC25A44, FDXR, ZNF816, CRISP2, RNPS1, DYNC1H1, MFF, MDH2, AKT1, G3BP2, SERPINE2, PDLIM4,
CAPNS1, C11orf58, TM4SF1, TM4SF4, SLC25A3, RTN4, KPNB1, RTN3, HUWE1, RAB18, RAB10, RAB14, TMEM248, FOXA1, PCLAF, SEC23B, SON, GAA, UGP2, CELA3B, CELA3A, NECTIN2, ATG9A, EHD1, PDIA6,
PDIA4, PDIA3, CD164, TTC21A, FGL1, WHRN, DDX41, CROCC, PRMT5, HMGCR, CYP2E1, PLIN3, NEK10, TRIM33, TRIM36, ADO, MOV10, CD1E, CD1B, CD1A, CELF1, DDB1, FUCA1, GNL3, MTDH,
H1-10, CLU, KNG1, LMAN2, ACTG1, ACTG2, SNORA29, ZNF207, IDH1, RPS15A, QARS, CTRC, RNH1, ARFGAP2, SACK1H, NPM1, PPP3R2, SCCPDH, SERP1, PAICS, IMPDH2, JAG1, QRICH1, TERF2IP, MYO3A,
RPL41, KEAP1, CUL4B, IMMT, MAPRE1, RNF216, MED24, SEPTIN9, SEPTIN7, SEPTIN6, SEPTIN2, YARS1, SARAF, RAE1, KDELR2, ST13, NELL2, WIPI2, CSRP1, RBM12, MVP, ZC3H11A, CYB5R3, BCAR1, CD99,
ABCC8, ABCC4, GOLGA7, DNM2, TRAP1, ZNF281, LDHA, LDHB, CFL1, DNM1L, SERPINH1, RNF10, TMEM212, IPO13, UQCRC2, CFHR1, TUFM, PSMA6, NDRG1, SRSF5, SRSF7, SRSF1, SRSF3, SRSF2, CISD1,
ZNF587, ZER1, TSSK6, SF3B3, PIGT, SAP18, SWT1, PTOV1, AKAP1, AKAP3, CETN3, CDK5RAP3, PMPCB, ATP6V1B2, NUCLEOLIN, GUK1, NCSTN, HBA2, SHC1, SMPDL3A, BCAP29, RPL36A, SPDYE3, CLTC, NKX3-1,
SNRPN, DNAI1, EEF2, IFITM2, ARFGAP3, ARFGAP1, COX7A2, RTCB, FAM170A, RAB4B, ATP6AP1, ATP6AP2, RBBP7, RBBP4, NARS1, NARF, GSPT1, TOLLIP, PPP2R5C, COX7C, CCIN, SAXO1, TMEM97, GNAI2, GNAI3,
RPS13, RPS12, RPS11, RPS10, RPS17, RPS16, RPS15, RPS14, RPS19, RPS18, PTPRU, MAP1LC3B, EIF4A1, EIF4A2, TLE4, C5orf58, APCS, LRWD1, MBD1, MBD3, TUBA3C, TUBA3D, RAB11A, CLDN4, MRFAP1,
DHCR24, PARK7, GUSB, TNFRSF1A, AMBP, VIM, AP2M1, DAP, GAPDHS, BBS1, CSDE1, VPS35L, ARF3, ARF1, ARF4, RAB11FIP5, CD46, PAK4, PAK6, MFSD2A, CLGN, SMARCA4, SMARCA5, OLA1, CKB,
CUL1, ANXA11, APMAP, CIAPIN1, HSP90AB1, PA2G4, OR4F3, POLR2E, POLR2B, TMEM230, ANKHD1, WASHC1, SUMO1, TMCO1, SUMO2, CYP3A4, RNF40, SGK1, ACP2, ACP3, MIR1244-1, VAT1, SCYL1, PRKCA, RER1,
MUL1, ZNF574, RPL14, RPL15, TOMM34, RPL17, RPL10, RPL11, RPL13, RPL18, RPL19, MORF4L2, SAT1, DTX2, OXR1, NSF, UBXN4, ADGRG1, SYVN1, AMZ2, IAPP, MYH11, PPP2R1A, LEF1, PGD,
IVNS1ABP, SF3A1, SF3A3, RANBP3, CAPRIN1, A2M, FAU, HNRNPA2B1, AMY2A, OAT, COG8, COG4, PCBP2, PCBP1, C1QL3, TRMT1, MARS1, SPARCL1, CNOT1, MYO6, GNPDA1, LEPROTL1, STK25, PIWIL2, PIWIL1,
SPDYA, TCF25, NELFCD, ATP5PB, PSME3, TAGLN2, NUP58, DHCR7, GSN, PABPC1, NFATC3, SERBP1, CABYR, SAA2, SAA1, RSL24D1, RBM42, PPM1G, C9, C3, CS, RMND5B, PPP1CB, PPP1CC, SRP9,
NUCB1, PPP2CA, PTH, DDX17, DDX18, HSBP1, COPA, GPR137, ATF7IP, PNPLA6, WBP11, NPIPB3, SLC35A4, SLC35A2, FYTTD1, TNPO1, ACE2, NCAPD2, LTF, ARL8B, GYG1, ANKRD13A, SLC41A3, CNTN1, TXNRD1,
MCM3, COASY, FBXO21, IQGAP2, CST3, ATP6V1G1, HSD11B1L, CYCS, DDX3X, DDX3Y, MRPS35, ALDH9A1, RPS27A, MAGI1, GPBP1L1, SPATA20, TSPAN3, TSPAN6, AP1G1, HSP90AA1, SCP2, DOK7, PDCD6IP, ACTL6A, HSPA2,
HSPA5, HSPA9, HSPA8, GC, HNRNPDL, TTR, SRPK1, RPN1, RPN2, DMAC2, ZNF600, RPS4X, PAPOLA, CYP51A1, SLC25A6, SLC25A5, MED26, RPS7, RPS6, RPS5, RPS3, RPS2, VDAC2, RPS9, RPS8,
RPSA, RPL29, RPL28, RPL24, RPL27, RPL26, RPL21, RPL23, RPL22, ZUP1, ACSL3, ACSL1, TRIM37, TPP2, NEURL1, TMPRSS2, GTF2I, ASH2L, CYP2C9, CYP2C8, CCNL2, SLC2A5, SLC2A3, SLC2A1, SF3B2,
CNIH1, MCRIP2, ADD3, ADD1, IK, GOT2, STMN1, ELOVL5, SUMO3, ACTA2, SPCS1, PEA15, MGAT4B, BZW1, GMCL1, TPT1, PIP5K1A, PNLIPRP1, APLP2, GK2, CAPN2, TBC1D3P2, HBG2, POMGNT1, TKFC,
DPY19L2, FKBP8, MAN2C1, SNU13, GPX4, ROPN1B, ROPN1L, YIPF2, LRRC75A, YPEL5, EIF4E, EIF4B, SND1, RPL10A, USP1, USP2, USP7, BGN, APH1B, STAT1, PLG, ALDOA, ALDOB, FAAH, KRABD1,
SNHG32, SELENOT, ATRN, ITGA3, ITGA5, ITGA6, CRTAP, ADPGK, CFI, CFB, AAAS, SIDT2, PRKAR2A, MAGT1, PHACTR4, TIMM44, ERGIC3, DLGAP4, DLGAP5, CAMKK2, CHMP3, RPL36AL, CHMP7, JPT1, ENTPD6,
LRRC27, LRRC20, CFAP210, PDK2, ALPL, GOLGA8F, GOLGA8A, PTPMT1, ATP5F1C, RAB3GAP1, SGSM3, GGA3, GGA2, PSMB7, PSMB5, PSMB4, PSMB2, LMBR1L, SYCE1, PHAX, ZPBP, SLC17A5, ST7, PPP3CC, GPATCH2,
SYT5, NBL1, TTC29, IFT56, ENO4, SORBS1, SORBS2, FKBP10, BCLAF1, FKBP1A, EPB41L3, EPB41L5, ACSS2, ACSS1, AGXT, PACRG, UFD1, SAFB, NGLY1, LMX1A, GBX2, ADAM15, HAGH, DCAF1, CDC37,
CCNA1, PPP1R13B, LAMB3, ATP7A, MGP, GAS2L1, CDC42EP3, ABI2, TIMP1, C4B, MEIS2, OPTN, ACACB, ZDHHC3, CYFIP1, NUP188, GLT8D1, EXD2, ELP3, ELP2, SPATA16, SPATA18, CITED1, HLA-A, BEX3,
ABLIM1, RAB6B, SPART, HGSNAT, TRMT112, MPC2, SYNCRIP, ALG8, ALG1, INSL3, FECH, KLHL12, KLHL17, MEAF6, NOTCH2, GPHRB, ADIPOR2, MARK3, TPD52L2, TPD52L3, WDR11, USP9X, CATSPERE, PLOD3, APEH,
KCTD10, SLC25A37, SLC25A39, EEIG1, PCID2, STOM, SSRP1, ORM2, ALDH3A2, ANAPC5, PSMD11, PSMD10, PSMD13, RTF2, LOXHD1, CEP43, CHPF, ZFHX4, PABIR3, DHX40, PFN2, PPA1, SSX2IP, DCXR, CCNI2,
CYTH2, PAM, ARCN1, TLE5, HSPA4L, PDHA1, LYPD4, CALCOCO1, RGS5, LSM4, MARCHF10, PLCD1, H1-4, SOS1, FAM27C, GTF2H1, COX7A2L, SLC38A7, SLC38A1, CCL21
